# PMC12172627-NIHMS2085635-supplement-5.xlsx-E2F1_DE_Targets-Unnamed_2_E2F1

Organism: Homo sapiens
Source: Harmonizome dataset Rummagene Transcription Factor Associations 2026
Set type: transcription factor
Association: gene-transcription factor associations from automated text-mining of biomedical literature
Measurement: association by text-mining

Genes (38):
- RPP25 (ribonuclease P/MRP subunit p25)
- BRF1 (BRF1 general transcription factor IIIB subunit)
- MXD3 (MAX dimerization protein 3)
- PHLDB1 (pleckstrin homology like domain family B member 1)
- TRIR (telomerase RNA component interacting RNase)
- PCED1B (PC-esterase domain containing 1B)
- IER2 (immediate early response 2)
- PARK7 (Parkinsonism associated deglycase)
- SURF1 (SURF1 cytochrome c oxidase assembly factor)
- ZNF703 (zinc finger protein 703)
- TRIM47 (tripartite motif containing 47)
- H2AC25 (H2A clustered histone 25)
- EIF4EBP1 (eukaryotic translation initiation factor 4E binding protein 1)
- ARL2 (ARF like GTPase 2)
- CXXC1 (CXXC finger protein 1)
- IER5 (immediate early response 5)
- PAXX (PAXX non-homologous end joining factor)
- SPHK1 (sphingosine kinase 1)
- BRI3 (brain protein I3)
- RPS28 (ribosomal protein S28)
- DRAP1 (DR1 associated protein 1)
- KLC2 (kinesin light chain 2)
- DPH1 (diphthamide biosynthesis 1)
- CHST14 (carbohydrate sulfotransferase 14)
- GADD45GIP1 (GADD45G interacting protein 1)
- MAD1L1 (mitotic arrest deficient 1 like 1)
- IL11 (interleukin 11)
- H2AC21 (H2A clustered histone 21)
- PGLS (6-phosphogluconolactonase)
- NT5DC2 (5'-nucleotidase domain containing 2)
- SUN2 (Sad1 and UNC84 domain containing 2)
- SH3GL1 (SH3 domain containing GRB2 like 1, endophilin A2)
- H1-5 (H1.5 linker histone, cluster member)
- PFKFB3 (6-phosphofructo-2-kinase/fructose-2,6-biphosphatase 3)
- H2AC6 (H2A clustered histone 6)
- GPANK1 (G-patch domain and ankyrin repeats 1)
- MRPS34 (mitochondrial ribosomal protein S34)
- UBALD2 (UBA like domain containing 2)

Study: PMC12172627
